Organism: Homo sapiens
Source: ChEA3 tissue library, muscle
Content: genes co-expressed with the factor in samples of this tissue

Co-expressed genes (300):
N4BP2L2, PIAS2, RALGAPA1, KANSL1L, BRWD1, VPS13A, LNPEP, NHLRC2, SNX13, MED13, UBN2, GPATCH2L, UBR2, WDR7, DMD, CEP350, AKAP9, BRD10, ANKAR, MYO9A, ICE2, PTPN4, RICTOR, VPS13C, TUT4,
KLHL24, PCM1, TOGARAM1, DOP1A, HERC1, ZNF573, DYRK1A, ELF2, TDRD3, ZNF248, ATG2B, BLTP1, ZC3H6, ZNF782, ZBTB37, SPG11, ZBTB20, USP15, SLC60A2, ASH1L, ZNF808, BAZ2B, ZNF546, ZNF594, PEX1,
VPS13D, USF3, TCP11L2, SPPL2A, CARF, TTC21B, TTBK2, ATAD2B, MDM4, LRIG2, HIPK3, JAK2, B3GALNT2, DPH6, NAA25, CLASP2, PCMTD1, ZNF33A, RP11-1023L17.1, HOOK3, HECTD1, ZFX, ZNF44, IKZF2, CDKAL1,
RIF1, ZNF407, ELK4, CEP85L, USP47, BIRC6, SMAD4, MTPAP, FBXW7, HYCC2, ADAM20, UBE3A, CRYBG3, SP4, EPC1, ROCK2, ZNF283, INO80D, ZNF280D, BCLAF3, ABCC9, VPS8, MLH3, PRKAA2, BMPR1A,
PEX13, PKD2L2, MTR, PPP1R9A, USP24, ZBTB25, RC3H1, ZNF844, ZNF776, ZNF233, PHC3, TAS2R30, MLANA, LONP2, PCDHGB8P, RP11-9J18.1, ICA1L, ACOX1, USP34, ATP8A1, REV1, VEZT, NAA16, TMEM14EP, KMT2C,
CLASP1, CACUL1, HELZ, AC096949.1, KCNRG, LCOR, YTHDC2, ZNF17, ATP8A2P2, CCDC66, SLMAP, SCAI, DMXL1, CH17-472G23.4, RMND5A, ZNF772, SRMP2, RNF115, NEK10, RTTN, PTPRQ, SENP6, PCDHGA8, RP11-18B3.2, MAPKAPK5,
ZNF235, UBR1, SOX6, RP11-213G2.3, RAB11FIP1P1, UNC13B, ZNF264, MBNL1, ZBTB44, ARIH1, MRPS30, RP11-176H8.1, SHPRH, PPARGC1B, AMY2B, ATF7IP, ZNF814, ARK2N, AKAP6, ABCA5, ZNF91, ANO5, NFIA, ZNF510, BMP2KL,
CHD9, SCAF8, TNKS2, PPP6R3, ARHGAP10, CLK4, MGA, ZNF507, LIFR, APC, MDN1, MBD5, KIAA0232, ZNF577, ZNF236, FRY, ZNF250, PPM1L, FNIP1, DENND1B, ZNF790, HERC2P9, XPO4, FAM135A, MKLN1,
NOL9, SLC25A16, DDI2, PYGO1, PDE4DIP, GPR18, CPLANE1, GREB1L, ARHGEF12, TMEM65, GAPVD1, ZNF441, ESR1, MKRN5P, LRCH3, FSD1L, MPV17L, RP11-15J10.8, ARL17B, USP54, RP11-454F8.2, FANCC, RAB21, SLCO5A1, METTL25,
GABPB2, AGO3, PCCA, ANKRD12, SALL4P7, ERBIN, GIGYF2, ZDHHC21, KANSL1, TPRXL, PCNX1, AC006994.1, ZNF606, RASGRP3, PDE7A, RORA, CTD-2540L5.9, VCPIP1, ZNF652, KRIT1, ZNF680, ZNF543, ATE1, SAR1B, GPR155,
TSPYL6, DBT, ZNF548, CEP192, PLEKHM3, EGF, RALGAPA2, ZNF417, AGBL1, PDE4D, TAS2R13, PRELID1P3, SPATA31G1, MIGA1, TATDN2P3, KIF1B, RP11-568K15.1, SMG1P5, FGGY, VWA8, TET2, ANKRD36, XIAP, AC092641.2, FBXL4,
QKI, CAMSAP2, TMEM131L, TTN, PCDHGB9P, LRRC37A2, RNPC3, ZC3H12C, GTF2IRD2, RP11-177N22.2, UBR5, AC013461.1, ANKRD26, AC003989.4, ZNF721, RP11-259P15.4, ZNF644, PUS10, NCOR1, NRDE2, FANCM, ORC2, NCOA2, HFM1, PPM1A

Transcription factor: ZNF780B (zinc finger protein 780B)
